# nuclear membrane fusion involved in karyogamy

Organism: Candidozyma auris
Source: Gene Ontology annotations
Aspect: biological process
Evidence codes: IEA electronic annotation

The joining of 2 or more lipid bilayer membranes that surround the nucleus during the creation of a single nucleus from multiple nuclei.

Genes annotated directly (1):
- B9J08_001115: acts upstream of or within, IEA

Identifier: GO:0048288
Parent terms: is a nuclear membrane fusion; part of karyogamy
